# nhr-49

Organism: Caenorhabditis elegans
Source: WormEnrichr library PPI Hubs BioGRID 2018
Set type: interaction partners of the named gene

Genes (18):
scd-1, nhr-13, nhr-71, nhr-79, nhr-22, nhr-105, nhr-49, nhr-243, nhr-66, nhr-256, hmbx-1, nhr-76, F54D10.7, nhr-19, nhr-73, nhr-234, nhr-247, ttr-27
